Gene set: Dentin sensitivity
Species: Homo sapiens
Database: Enrichr library Jensen DISEASES
Set type: genes associated with a disease
Resource: http://diseases.jensenlab.org/

Genes (14):
- ASIC3 (acid sensing ion channel subunit 3)
- CSN3 (casein kappa)
- ENTPD2 (ectonucleoside triphosphate diphosphohydrolase 2)
- KCNK10 (potassium two pore domain channel subfamily K member 10)
- KCNK2 (potassium two pore domain channel subfamily K member 2)
- KCNK4 (potassium two pore domain channel subfamily K member 4)
- NT5M (5',3'-nucleotidase, mitochondrial)
- SHPK (sedoheptulokinase)
- SNRPB (small nuclear ribonucleoprotein polypeptides B and B1)
- TRPA1 (transient receptor potential cation channel subfamily A member 1)
- TRPM3 (transient receptor potential cation channel subfamily M member 3)
- TRPV1 (transient receptor potential cation channel subfamily V member 1)
- TRPV2 (transient receptor potential cation channel subfamily V member 2)
- TRPV4 (transient receptor potential cation channel subfamily V member 4)
